Organism: Aspergillus nidulans FGSC A4
Source: Gene Ontology annotations
Aspect: biological process
Evidence codes: IBA biological aspect of ancestor; IEA electronic annotation

Genes annotated directly (1):
- ANIA_04189 (putative mitogen-activated protein kinase kinase mkkA): involved in, IBA; IEA

GO term: cell integrity MAPK cascade
A MAPK cascade that specifically ensures the maintenance and regulation of cellular structure in response to external signals, including plasma membrane stretching or cell wall alteration, to coordinate cellular responses such as growth, differentiation, and stress adaptation, thereby preserving cell integrity. Contains the  SLT2 (S.cerevisiae)/Pmk1 (S.pombe) MAP kinase or orthologs.
Identifier: GO:0000196
Synonyms: cell integrity MAPK pathway
Parent terms: is a stress-activated MAPK cascade
